GO term: positive regulation of cell maturation
Species: Rattus norvegicus
Database: Gene Ontology annotations
Description: Any process that activates or increases the frequency, rate or extent of cell maturation.
Identifier: GO:1903431
Synonyms: up regulation of cell maturation; up-regulation of cell maturation; upregulation of cell maturation
Parent terms: is a positive regulation of cell development; is a regulation of cell maturation
Regulates: positively regulates cell maturation
Child terms with annotated genes: positive regulation of neuron maturation (7); positive regulation of oocyte maturation (4); positive regulation of sperm capacitation (2)
Aspect: biological process
Evidence codes: ISO sequence orthology

Genes annotated directly (2):
- Clec7a (C-type lectin domain containing 7A): involved in, ISO
- Runx1 (RUNX family transcription factor 1): acts upstream of or within, ISO

Further genes annotated to more specific terms (13):
Ret, Sirt2, Ak1, Adam7, Map3k13, Gdf9, Bnc1, Bcl2, Mtor, Tmprss12, Opa1, Aurka, Ngf
